Organism: Mus musculus
Source: miEAA, miRWalk GO mature

microRNAs (1):
- mmu-miR-136-5p

microRNA set: GO0018206 peptidyl methionine modification
